# rRNA (adenine-N1-)-methyltransferase activity

Organism: Canis lupus familiaris
Source: Gene Ontology annotations
Aspect: molecular function
Evidence codes: IBA biological aspect of ancestor

Catalysis of the reaction: S-adenosyl-L-methionine + adenine(645) in 25S rRNA = S-adenosyl-L-homocysteine + N(1)-methyladenine(645) in 25S rRNA.

Genes annotated directly (1):
- RRP8 (ribosomal RNA processing 8): enables, IBA

Identifier: GO:0106142
Parent terms: is a rRNA (adenine) methyltransferase activity
